ELF5 (E74 like ETS transcription factor 5)
Homo sapiens, ChEA3 tissue library, heart

Content: genes co-expressed with the factor in samples of this tissue

Co-expressed genes (300):
PKHD1, SLC12A1, CCDC198, SLC5A8, PAX2, HOXD10, CDH7, PCDH15, CLDN8, FAT2, PTPRO, HOXD9, HOXD4, LRRIQ1, RPL35AP31, HOXB9, DACH2, KCNJ16, TSBP1, FUT9, KCNJ1, TFCP2L1, SLC34A1, CASR, SIM1,
RXFP2, BMP3, ARMC3, SLC17A1, RPL21P109, SLC13A1, RP11-577N1.2, KCNJ15, CLDN16, NKAIN3, DCHS2, TMEM72, FBXL21P, AXDND1, DNAH7, VAV3, NOTCH2, PIK3C2G, BTNL2, HAO2, CFAP43, RP13-644M16.5, HOXD3, ATP6V0A4, CHRNA7,
FMN1, OLFM3, CDH16, USP17L2, SPAG17, CLEC18B, SEMA3D, ROBO2, RP11-261B23.2, ADGRG2, CUBN, PAX8, HNF4G, GPC5, FAT1, POU3F3, DPP6, AC005588.2, DNAH6, ADAMTS16, DACH1, POU3F4, AC009336.19, LHFPL3, HOXA5,
TINAG, ATRNL1, RPL17P19, SULT1C3, MECOM, FREM1, IFNK, NEBL, FAT3, UGT8, AC004945.1, GRM7, CLEC18A, KIAA1210, SCIN, ZNF492, WT1, TXNP6, USP17L11, BHMT, RP11-86K22.1, HNRNPH1, HOXC4, OCA2, SYTL2,
HOXD8, TAS2R3, FRMD1, AP000866.1, PTPRQ, HOXA2, DDX17, MST1L, NUP58P1, CCDC14, LRRC19, ZNF663P, FAM133CP, RP5-862P8.2, ZNF99, REN, NDST3, PROM2, TSGA10, UNC5C, DNAH12, DCC, SLC3A1, NTRK2, EYA1,
GEMIN8P3, TMPRSS4, USP17L7, SPEF2, SETBP1, ELAVL4, RP11-183E9.2, SACK1A, OPCML, RP11-173G21.1, ZNF726, PEG3, PCDH18, HEPHL1, NEXMIF, PRDX3P3, NPHS1, RPL21P32, NBPF10, NRG3, PRSS37, SYNE2, BMPR1B, AC026348.1, TAS2R4,
MAGI2, TMEM169, RTKN2, TMPO, HYDIN2, FAT4, MTRNR2L11, DYNC2H1, RFX3, TCP11X2, FRAS1, SLC26A7, TIA1, TRPM3, ZNF594, ZNF300, MTMR7, PDZRN4, CBLN4, TDRD5, COBLL1, NRIP1, RP11-744O11.2, PHACTR2P1, CCSER1,
CA10, UTRN, DNAH14, ANKRD36, AC109631.1, LRFN5, ZNF736, HOOK1, CENPF, GFRA1, LRP6, HOXD11, MBD5, MEST, MATR3, ZNF37BP, GPC3, DNAH5, CNKSR3, NXF2B, HGD, CSMD3, WASF1P1, CRYBG1, ANKDD1B,
AKIRIN1P1, TCP11X1, NOTCH2NLA, HYDIN, PPP1R9A, HOXC11, HOXC5, IPCEF1, HOXB3, PRLR, EMX2, MBNL3, KIF12, SFPQ, DICER1, SLC38A4, HOXB6, A1CF, RP11-144O23.8, N4BP2, WDR17, ZNF84, AC006355.3, SMAD2, LRATD1,
USP17L22, RP11-203P23.2, FCRL5, ADAMTS20, RP11-274J7.3, RP11-351I21.7, HNRNPA1P2, RP4-633I8.3, TOP2A, NOPCHAP1, SLC16A10, ETNK1, ERVW-1, ADGRV1, KLHDC7A, ZBP1, IMPDH1P11, INTU, PRKDC, SHANK2, MTND1P32, RP11-1264N5.1, ZNF43, UGT3A1, MTND2P2,
AGXT2, PSMD10P1, MIB1, HINT2P1, LRRC4C, RP11-780M14.1, MAPK10, HMGA2, HNRNPA1P29, SH3YL1, GRIK1, MNS1, PGBD2, ADGRL3, XRCC2, PYGO1, PCDH9, MDH1B, EFHC1, PTPRG, ANKRD36C, INSYN2A, CPSF6, SRRM1P3, SPICE1,
EFCAB6, CNTRL, TCF12, HOXA9, CTD-2301A4.3, SOSTDC1, TNC, SLC15A1, OTUD3, XPO1, GLYAT, CTNNB1, MEIS1, ZNF648, CBX5, SULT1C2, ZNF354C, RP11-195E2.1, OTUD4P1, TIGD1, HOXC9, NOXRED1, HTR1F, DMTF1, USP17L24
